# establishment of synaptic vesicle localization (GO:0097480)

Organism: Drosophila melanogaster
Source: FlyEnrichr library GO Biological Process 2018
Set type: genes annotated to a Gene Ontology biological process

Genes (17):
- AP-2alpha (Adaptor Protein complex 2, alpha subunit)
- Blos1 (Biogenesis of lysosome-related organelles complex 1, subunit 1)
- Cdk5 (Cyclin-dependent kinase 5)
- DCTN1-p150 (Dynactin 1, p150 subunit)
- htt (huntingtin)
- Khc (Kinesin heavy chain)
- lap (like-AP180)
- Miro (Mitochondrial Rho)
- nonC (no-on-and-no-off transient C)
- Rop (Ras opposite)
- sesB (stress-sensitive B)
- shi (shibire)
- Snap25 (Synaptosomal-associated protein 25kDa)
- stnA (stoned A)
- stnB (stoned B)
- Syngr (Synaptogyrin)
- unc-104 (uncoordinated-104)
